# chronological lifespan: increased (gamma-aminobutyric acid)

Organism: Saccharomyces cerevisiae S288C
Source: Saccharomyces Genome Database phenotype annotations

Genes whose perturbation gives this phenotype (7):
- ARP6 (Arp6p): null, classical genetics, nitrogen starvation, significant increased in CLS relative to wt during dietary restriction PMID:24586198
- RIM15 (protein kinase RIM15): null, classical genetics, nitrogen starvation, small increase in CLS relative to wt during dietary restriction PMID:24586198
- SWC3 (Swc3p): null, classical genetics, nitrogen starvation, small increase in CLS relative to wt during dietary restriction PMID:24586198
- SWC5 (Swc5p): null, classical genetics, nitrogen starvation, small increase in CLS relative to wt during dietary restriction PMID:24586198
- SWR1 (chromatin-remodeling protein SWR1): null, classical genetics, nitrogen starvation, small increase in CLS relative to wt during dietary restriction PMID:24586198
- TOR1 (phosphatidylinositol kinase-related protein kinase TOR1): null, classical genetics, nitrogen starvation, small increase in CLS relative to wt during dietary restriction PMID:24586198
- VPS71 (Vps71p): null, classical genetics, nitrogen starvation, small increase in CLS relative to wt during dietary restriction PMID:24586198

Parent terms: is a chronological lifespan: increased
